Organism: Sus scrofa
Source: Gene Ontology annotations
Aspect: biological process
Evidence codes: IEA electronic annotation; ISS sequence or structural similarity

Genes annotated directly (2):
- KCNK16 (potassium two pore domain channel subfamily K member 16): involved in, IEA
- KCNB1 (potassium voltage-gated channel subfamily B member 1): involved in, IEA; ISS

Further genes annotated to more specific terms (27):
ANK2, NALCN, JUP, SUMO1, AKAP9, RNF207, TRPM4, CACNA1C, KCNJ2, GBA1, HCN4, PKP2, CAV3, FMR1, NALF1, RYR2, GJA5, KCNK3, DSP, SLC4A3, RANGRF, DSC2, CTNNA3, CASQ2, KCNK9,
TMEM161B, NPS

GO term: regulation of action potential
Any process that modulates the frequency, rate or extent of action potential creation, propagation or termination. This typically occurs via modulation of the activity or expression of voltage-gated ion channels.
Identifier: GO:0098900
Parent terms: is a regulation of membrane potential; is a regulation of biological process
Regulates: regulates action potential
Child terms with annotated genes: regulation of skeletal muscle contraction via regulation of action potential (1); negative regulation of action potential (1); positive regulation of action potential (2); regulation of cardiac muscle cell action potential (16); regulation of membrane repolarization during action potential (2); regulation of neuronal action potential (4); regulation of action potential firing rate (2)
